# Cutaneous lymphoma

Organism: Homo sapiens
Source: DisGeNET, all sources
Class: Neoplastic Process

Score 0.1 to 0.3 (1):
- TNFRSF8 (TNF receptor superfamily member 8)

Score below 0.1, mostly text-mined (35):
BCL2, NCAM1, TP53, CD44, IFNG, NFKB2, ACVRL1, ALK, CCND1, BCL6, CASP1, CD19, CD22, CTNNB1, TSC22D3, ERBB3, HLA-G, HOXC6, ICAM3, IFNA1, IFNA13, IL2, IL10, JAK1, JUNB,
PDCD1, SLPI, STAT1, TRG, TRGC1, TOX, MALT1, CD274, RHOJ, TARP

UMLS: C1276146
